# NAD DNA ADP-ribosyltransferase activity (GO:0140294)

Organism: Homo sapiens
Source: miEAA, GO Annotations indirect mature

microRNAs (192):
hsa-miR-619-3p, hsa-miR-128-3p, hsa-miR-302a-3p, hsa-miR-612, hsa-miR-4687-5p, hsa-miR-302e, hsa-miR-454-3p, hsa-miR-6865-5p, hsa-miR-33a-3p, hsa-miR-6778-5p, hsa-miR-379-5p, hsa-miR-4536-5p, hsa-miR-125b-2-3p, hsa-miR-377-5p, hsa-miR-1225-5p, hsa-miR-6736-3p, hsa-miR-5692a, hsa-miR-365b-5p, hsa-miR-375-3p, hsa-miR-624-3p, hsa-miR-196a-3p, hsa-miR-4635, hsa-miR-5787, hsa-miR-3187-3p, hsa-miR-7162-3p,
hsa-miR-4457, hsa-miR-455-3p, hsa-miR-520a-3p, hsa-miR-339-5p, hsa-miR-4455, hsa-miR-3663-5p, hsa-miR-6131, hsa-miR-570-5p, hsa-miR-4781-3p, hsa-miR-3187-5p, hsa-miR-149-5p, hsa-miR-4701-5p, hsa-miR-301b-3p, hsa-miR-6746-5p, hsa-miR-609, hsa-miR-7851-3p, hsa-miR-3666, hsa-miR-7160-5p, hsa-miR-3677-5p, hsa-miR-6516-5p, hsa-miR-372-5p, hsa-miR-30b-5p, hsa-miR-519c-3p, hsa-miR-125b-5p, hsa-miR-2467-3p,
hsa-miR-129-1-3p, hsa-miR-3614-5p, hsa-miR-3664-5p, hsa-miR-485-5p, hsa-miR-6771-5p, hsa-miR-580-3p, hsa-miR-7-5p, hsa-miR-4505, hsa-miR-616-5p, hsa-miR-4284, hsa-miR-4716-5p, hsa-miR-3128, hsa-miR-520b-3p, hsa-miR-373-5p, hsa-miR-6860, hsa-miR-4451, hsa-miR-6079, hsa-miR-6769a-3p, hsa-miR-1253, hsa-miR-302b-3p, hsa-miR-4257, hsa-miR-1910-3p, hsa-miR-129-2-3p, hsa-miR-4696, hsa-miR-6077,
hsa-miR-6776-5p, hsa-miR-3612, hsa-miR-1245b-3p, hsa-miR-520c-3p, hsa-miR-6894-5p, hsa-miR-3122, hsa-miR-6770-5p, hsa-miR-1285-3p, hsa-miR-6847-3p, hsa-miR-708-5p, hsa-miR-6779-3p, hsa-miR-4775, hsa-miR-302d-3p, hsa-miR-4475, hsa-miR-4478, hsa-miR-1303, hsa-miR-365a-5p, hsa-miR-31-5p, hsa-miR-4435, hsa-miR-1301-3p, hsa-miR-142-3p, hsa-miR-4722-5p, hsa-miR-335-5p, hsa-miR-371a-5p, hsa-miR-1827,
hsa-miR-6884-5p, hsa-miR-6888-3p, hsa-miR-4330, hsa-miR-3123, hsa-miR-450a-1-3p, hsa-miR-4755-3p, hsa-miR-548ba, hsa-miR-630, hsa-miR-6843-3p, hsa-miR-3943, hsa-miR-6500-3p, hsa-miR-661, hsa-miR-650, hsa-miR-940, hsa-miR-4670-3p, hsa-miR-4267, hsa-miR-6086, hsa-miR-665, hsa-miR-372-3p, hsa-miR-5189-5p, hsa-miR-4323, hsa-miR-6807-5p, hsa-miR-4432, hsa-miR-513b-5p, hsa-miR-6513-5p,
hsa-miR-519a-3p, hsa-miR-6808-5p, hsa-miR-3189-3p, hsa-miR-4768-3p, hsa-miR-577, hsa-miR-6809-5p, hsa-miR-216b-5p, hsa-miR-589-3p, hsa-miR-378a-5p, hsa-miR-4799-5p, hsa-miR-8073, hsa-miR-6849-3p, hsa-miR-221-5p, hsa-miR-4307, hsa-miR-3925-5p, hsa-miR-1225-3p, hsa-miR-6510-3p, hsa-miR-548ai, hsa-miR-6848-3p, hsa-miR-301a-3p, hsa-miR-615-3p, hsa-miR-130a-3p, hsa-miR-4295, hsa-miR-520d-3p, hsa-miR-6815-5p,
hsa-miR-6511a-5p, hsa-miR-6893-5p, hsa-miR-6821-3p, hsa-miR-373-3p, hsa-miR-520e-3p, hsa-miR-874-3p, hsa-miR-3929, hsa-miR-4649-3p, hsa-miR-548ag, hsa-miR-1233-5p, hsa-miR-519b-3p, hsa-miR-1229-5p, hsa-miR-6790-3p, hsa-miR-302c-3p, hsa-miR-6073, hsa-miR-548m, hsa-miR-6499-3p, hsa-miR-555, hsa-miR-130b-3p, hsa-miR-24-3p, hsa-miR-371b-5p, hsa-miR-3120-5p, hsa-miR-484, hsa-miR-93-3p, hsa-miR-34b-3p,
hsa-miR-193b-3p, hsa-miR-939-3p, hsa-miR-588, hsa-miR-5589-5p, hsa-let-7a-5p, hsa-miR-4650-3p, hsa-miR-223-3p, hsa-miR-6772-5p, hsa-miR-4522, hsa-miR-526b-5p, hsa-miR-4268, hsa-miR-3913-5p, hsa-miR-3529-5p, hsa-miR-6134, hsa-miR-548s, hsa-miR-7854-3p, hsa-miR-21-5p
